regulation of cell migration involved in somitogenic axis elongation
Sus scrofa, Gene Ontology annotations

Any process that modulates the frequency, rate, or extent of the controlled self-propelled movement of a cell that contributes to somitogenic axis elongation.

Identifier: GO:0090249
Parent terms: is a regulation of cell migration
Regulates: regulates cell migration involved in somitogenic axis elongation
Aspect: biological process
Evidence codes: IBA biological aspect of ancestor

Genes annotated directly (1):
- PPP2R3A (protein phosphatase 2 regulatory subunit B''alpha): involved in, IBA
